mRNA 5'-splice site recognition
Gallus gallus, Gene Ontology annotations

Recognition of the intron 5'-splice site by components of the assembling spliceosome.

Identifier: GO:0000395
Synonyms: nuclear mRNA 5' splice site recognition; nuclear mRNA 5'-splice site recognition
Parent terms: is a mRNA splice site recognition; part of mRNA cis splicing, via spliceosome
Aspect: biological process
Evidence codes: IBA biological aspect of ancestor; IEA electronic annotation; ISS sequence or structural similarity

Genes annotated directly (5):
- PSIP1 (PC4 and SFRS1 interacting protein 1): involved in, IEA; ISS
- SFSWAP (splicing factor SWAP homolog): involved in, IBA
- SRSF1 (serine and arginine rich splicing factor 1): involved in, IEA
- SNRPC (small nuclear ribonucleoprotein polypeptide C): involved in, IEA
- FAM179B (family with sequence similarity 179 member B): involved in, IBA

Complexes and other annotated entities (2):
- GGN28 snRNA: involved in, IEA
- long non-coding RNA NONGGAT006549.2: involved in, IEA
